very-long-chain 3-oxoacyl-CoA reductase activity
Drosophila melanogaster, Gene Ontology annotations

Catalysis of the reaction: a very-long-chain (3R)-3-hydroxyacyl-CoA + NADP+ = a very-long-chain 3-oxoacyl-CoA + H+ + NADPH. This reaction is the second (reduction) step of the four-step fatty acid elongation cycle in the endoplasmic reticulum that extends fatty acids of C-16 or longer with an additional 2-C unit.

Identifier: GO:0141040
Parent terms: is a oxidoreductase activity, acting on the CH-OH group of donors, NAD or NADP as acceptor
Aspect: molecular function
Evidence codes: IEA electronic annotation; ISS sequence or structural similarity

Genes annotated directly (1):
- spidey (spidey): enables, IEA; ISS

Genes annotated directly: enables, ISS (4):
CG31810, CG13284, CG6012, CG31809
